mitochondrial ribosome assembly
Bos taurus, Gene Ontology annotations

The aggregation, arrangement and bonding together of the mitochondrial ribosome and of its subunits.

Identifier: GO:0061668
Parent terms: is a ribosome assembly
Child terms with annotated genes: mitochondrial small ribosomal subunit assembly (6); mitochondrial large ribosomal subunit assembly (12)
Aspect: biological process
Evidence codes: IBA biological aspect of ancestor; IEA electronic annotation; ISS sequence or structural similarity

Genes annotated directly (6):
- NOA1A (nitric oxide associated 1 A): involved in, IEA; ISS
- MRPS2 (mitochondrial ribosomal protein S2): involved in, ISS
- RCC1L (RCC1 like): involved in, IBA
- MPV17L2 (MPV17 mitochondrial inner membrane protein like 2): involved in, IEA
- NGRN (neugrin, neurite outgrowth associated): involved in, ISS; IBA
- MTERF4 (mitochondrial transcription termination factor 4): involved in, IEA

Further genes annotated to more specific terms (16):
MRM2, MTG1, A0AAA9TSS4, NDUFAB1, MTG2, ERAL1, METTL15, DHX30, GTPBP10, RBFA, METTL17, MALSU1, NSUN4, TUFM, FASTKD2, MCAT
